endoplasmic reticulum lumen
Homo sapiens, Harmonizome dataset GO Cellular Component Annotations 2025

The volume enclosed by the membranes of the endoplasmic reticulum. (Gene Ontology, GO_0005788)

Link: http://amigo.geneontology.org/amigo/term/GO:0005788
Set type: cellular component
Association: gene-cellular component associations from curated gene annotations
Measurement: association by literature curation

Genes (290):
FBN1, QSOX1, ARSJ, COL14A1, BDNF, TMEM132A, ARSA, WFS1, APOE, COL26A1, ITIH2, COL7A1, IGFBP1, SERPINC1, APOA1, PLAUR, GANAB, WNT5B, PDGFA, B2M, COL20A1, CASQ2, TSPAN14, ADAMTS5, TSPAN5,
GHRL, LTBP1, C3, COL8A2, GPC3, FBF1, POGLUT1, CSF1, P4HA1, COLGALT1, COL8A1, BGLAP, SHISA5, FSTL1, TOR2A, COL11A1, DNAJC3, TSPAN15, FSTL3, COL15A1, AMELX, PDIA3, CALR, ADAMTSL4, COL21A1,
VGF, F7, C1QTNF1, WNT3, THBS1, SUMF2, CFP, COL4A3, COL17A1, MYDGF, CXXC1, HYOU1, TOR4A, RNASET2, ERAP2, MSLN, COL19A1, ACE2, CYP2W1, IL6, WNT3A, ENAM, COL9A3, PENK, TXNDC5,
SPARCL1, WNT7B, WNT5A, INS, ERO1A, CASQ1, FGA, WNT4, SELENOF, ARSK, SDC2, ADAMTSL1, MATN3, APP, ERO1B, ARSH, ARSF, ERAP1, ARSD, SELENOM, BMP4, ADAM10, LAMB1, DAG1, ARSI,
JMJD8, COL6A2, TOR1A, DNAJC10, MBTPS1, DNAJB11, SGPP2, CHRDL1, F9, SLC27A2, TSPAN33, F5, MEPE, APOA2, COL3A1, PRKCSH, CHGB, MIA3, FUCA2, MZB1, COL12A1, CKAP4, CES1, COL11A2, CCDC134,
COL6A1, IGFBP7, CTSC, COL24A1, VCPIP1, APOA5, MFGE8, GOLM1, CP, COL9A2, P4HA2, COL4A5, SCG3, CRTAP, NOTUM, COLGALT2, F8, WNT6, COL25A1, ERLEC1, MAPK1, ARSG, ASPH, CLN6, KTN1,
ADAM17, COL18A1, GAS6, FKBP14, MINPP1, COL1A2, FGG, AHSG, CST3, LMNB2, TGOLN2, CES2, IGFBP4, SERPINA10, ADAMTS7, COL5A3, COL10A1, AMBN, PDGFB, ARSL, ERP44, STS, EBI3, OS9, TOR1B,
PRSS23, SPON1, COL13A1, WNT7A, COL1A1, APOL1, TXNDC16, RCN1, COL6A3, P4HA3, PDIA6, COL16A1, ADAMTS13, PPIB, MGAT4A, AMTN, PDGFD, COL27A1, SCG2, POGLUT2, PTGS2, LGALS1, ESD, IL12B, MAPK3,
BACE1, CNPY3, TRDN, CANX, PROZ, CTSZ, FAM110A, PNPLA2, PCSK9, BPIFB2, EOGT, CDH2, H6PD, PPP3CA, PDGFC, IL12A, HSPA5, LAMC1, TOR3A, GPX8, TNNC1, ANKRD44, COL4A4, IGFBP3, PDIA5,
RDH5, IGFBP5, SERPING1, COL4A2, VWA1, MTTP, WNT1, SERPIND1, COL28A1, MANF, TF, TTF2, COL5A1, FOXRED2, SHH, P3H1, ANO8, DBI, MELTF, NUCB1, SERPINH1, TIMP1, HRC, FMO1, STC2,
IL23A, C4A, CALR3, APOB, BMP15, EVA1A, P4HB, APLP2, TXNDC12, FAM20C, VCAN, UGGT2, COL5A2, GPX7, IL27, PROC, DMTF1, FGF23, ERP29, HSP90B1, COL2A1, GCG, COL4A1, APOA4, CALU,
TRIM26, COL22A1, LRPAP1, MEN1, COL4A6, COL23A1, UGGT1, KNG1, MXRA8, COL9A1, SERPINA1, P3H2, FN1, SUMF1, LIPC
